# protein localization to photoreceptor connecting cilium

Organism: Gallus gallus
Source: Gene Ontology annotations
Aspect: biological process
Evidence codes: IEA electronic annotation

A process in which a protein is transported to, or maintained in, a location within a photoreceptor connecting cilium.

Genes annotated directly (1):
- SPATA7 (spermatogenesis associated 7): involved in, IEA

Identifier: GO:1903621
Synonyms: protein localisation in photoreceptor connecting cilium; protein localisation to photoreceptor connecting cilium; protein localization in photoreceptor connecting cilium
Parent terms: is a protein localization to non-motile cilium; is a protein localization to ciliary transition zone
